Gene set: glycan structures biosynthesis 1
Species: Homo sapiens
Database: Harmonizome dataset KEGG Pathways
Set type: pathway
Association: protein-pathway associations from curated pathways
Measurement: association by literature curation

Genes (106):
- A4GNT (alpha-1,4-N-acetylglucosaminyltransferase)
- ALG1 (ALG1 chitobiosyldiphosphodolichol beta-mannosyltransferase)
- ALG10 (ALG10 alpha-1,2-glucosyltransferase)
- ALG10B (ALG10 alpha-1,2-glucosyltransferase B)
- ALG11 (ALG11 alpha-1,2-mannosyltransferase)
- ALG12 (ALG12 alpha-1,6-mannosyltransferase)
- ALG13 (ALG13 UDP-N-acetylglucosaminyltransferase subunit)
- ALG14 (ALG14 UDP-N-acetylglucosaminyltransferase subunit)
- ALG2 (ALG2 alpha-1,3/1,6-mannosyltransferase)
- ALG3 (ALG3 alpha-1,3- mannosyltransferase)
- ALG6 (ALG6 alpha-1,3-glucosyltransferase)
- ALG8 (ALG8 alpha-1,3-glucosyltransferase)
- ALG9 (ALG9 alpha-1,2-mannosyltransferase)
- B3GALT6 (beta-1,3-galactosyltransferase 6)
- B3GNT1
- B3GNT2 (UDP-GlcNAc:betaGal beta-1,3-N-acetylglucosaminyltransferase 2)
- B3GNT6 (UDP-GlcNAc:betaGal beta-1,3-N-acetylglucosaminyltransferase 6)
- B3GNT7 (UDP-GlcNAc:betaGal beta-1,3-N-acetylglucosaminyltransferase 7)
- B4GALT1 (beta-1,4-galactosyltransferase 1)
- B4GALT2 (beta-1,4-galactosyltransferase 2)
- B4GALT3 (beta-1,4-galactosyltransferase 3)
- B4GALT4 (beta-1,4-galactosyltransferase 4)
- B4GALT5 (beta-1,4-galactosyltransferase 5)
- B4GALT7 (beta-1,4-galactosyltransferase 7)
- C1GALT1 (core 1 synthase, glycoprotein-N-acetylgalactosamine 3-beta-galactosyltransferase 1)
- C1GALT1C1 (C1GALT1 specific chaperone 1)
- CHPF (chondroitin polymerizing factor)
- CHST1 (carbohydrate sulfotransferase 1)
- CHST11 (carbohydrate sulfotransferase 11)
- CHST12 (carbohydrate sulfotransferase 12)
- CHST13 (carbohydrate sulfotransferase 13)
- CHST14 (carbohydrate sulfotransferase 14)
- CHST2 (carbohydrate sulfotransferase 2)
- CHST3 (carbohydrate sulfotransferase 3)
- CHST4 (carbohydrate sulfotransferase 4)
- CHST6 (carbohydrate sulfotransferase 6)
- CHST7 (carbohydrate sulfotransferase 7)
- CHSY1 (chondroitin sulfate synthase 1)
- DAD1 (defender against cell death 1)
- DDOST (dolichyl-diphosphooligosaccharide--protein glycosyltransferase non-catalytic subunit)
- DPAGT1 (dolichyl-phosphate N-acetylglucosaminephosphotransferase 1)
- EXT1 (exostosin glycosyltransferase 1)
- EXT2 (exostosin glycosyltransferase 2)
- EXTL1 (exostosin like glycosyltransferase 1)
- EXTL2 (exostosin like glycosyltransferase 2)
- EXTL3 (exostosin like glycosyltransferase 3)
- FUT8 (fucosyltransferase 8)
- GALNT1 (polypeptide N-acetylgalactosaminyltransferase 1)
- GALNT10 (polypeptide N-acetylgalactosaminyltransferase 10)
- GALNT11 (polypeptide N-acetylgalactosaminyltransferase 11)
- GALNT12 (polypeptide N-acetylgalactosaminyltransferase 12)
- GALNT13 (polypeptide N-acetylgalactosaminyltransferase 13)
- GALNT14 (polypeptide N-acetylgalactosaminyltransferase 14)
- GALNT17 (polypeptide N-acetylgalactosaminyltransferase 17)
- GALNT2 (polypeptide N-acetylgalactosaminyltransferase 2)
- GALNT3 (polypeptide N-acetylgalactosaminyltransferase 3)
- GALNT4 (polypeptide N-acetylgalactosaminyltransferase 4)
- GALNT5 (polypeptide N-acetylgalactosaminyltransferase 5)
- GALNT6 (polypeptide N-acetylgalactosaminyltransferase 6)
- GALNT7 (polypeptide N-acetylgalactosaminyltransferase 7)
- GALNT8 (polypeptide N-acetylgalactosaminyltransferase 8)
- GALNT9 (polypeptide N-acetylgalactosaminyltransferase 9)
- GALNTL5 (polypeptide N-acetylgalactosaminyltransferase like 5)
- GANAB (glucosidase II alpha subunit)
- GCNT1 (glucosaminyl (N-acetyl) transferase 1)
- GCNT3 (glucosaminyl (N-acetyl) transferase 3, mucin type)
- GCNT4 (glucosaminyl (N-acetyl) transferase 4)
- HS2ST1 (heparan sulfate 2-O-sulfotransferase 1)
- HS3ST1 (heparan sulfate-glucosamine 3-sulfotransferase 1)
- HS3ST2 (heparan sulfate-glucosamine 3-sulfotransferase 2)
- HS3ST3A1 (heparan sulfate-glucosamine 3-sulfotransferase 3A1)
- HS3ST3B1 (heparan sulfate-glucosamine 3-sulfotransferase 3B1)
- HS3ST5 (heparan sulfate-glucosamine 3-sulfotransferase 5)
- HS6ST1 (heparan sulfate 6-O-sulfotransferase 1)
- HS6ST2 (heparan sulfate 6-O-sulfotransferase 2)
- HS6ST3 (heparan sulfate 6-O-sulfotransferase 3)
- MAN1A1 (mannosidase alpha class 1A member 1)
- MAN1A2 (mannosidase alpha class 1A member 2)
- MAN1B1 (mannosidase alpha class 1B member 1)
- MAN1C1 (mannosidase alpha class 1C member 1)
- MAN2A1 (mannosidase alpha class 2A member 1)
- MGAT1 (alpha-1,3-mannosyl-glycoprotein 2-beta-N-acetylglucosaminyltransferase)
- MGAT2 (alpha-1,6-mannosyl-glycoprotein 2-beta-N-acetylglucosaminyltransferase)
- MGAT3 (beta-1,4-mannosyl-glycoprotein 4-beta-N-acetylglucosaminyltransferase)
- MGAT4A (alpha-1,3-mannosyl-glycoprotein 4-beta-N-acetylglucosaminyltransferase A)
- MGAT4B (alpha-1,3-mannosyl-glycoprotein 4-beta-N-acetylglucosaminyltransferase B)
- MGAT5 (alpha-1,6-mannosylglycoprotein 6-beta-N-acetylglucosaminyltransferase)
- MGAT5B (alpha-1,6-mannosylglycoprotein 6-beta-N-acetylglucosaminyltransferase B)
- NDST1 (N-deacetylase and N-sulfotransferase 1)
- NDST2 (N-deacetylase and N-sulfotransferase 2)
- NDST3 (N-deacetylase and N-sulfotransferase 3)
- NDST4 (N-deacetylase and N-sulfotransferase 4)
- OGT (O-linked N-acetylglucosamine (GlcNAc) transferase)
- POFUT4 (protein O-fucosyltransferase 4)
- RPN1 (ribophorin I)
- RPN2 (ribophorin II)
- ST3GAL1 (ST3 beta-galactoside alpha-2,3-sialyltransferase 1)
- ST3GAL2 (ST3 beta-galactoside alpha-2,3-sialyltransferase 2)
- ST3GAL3 (ST3 beta-galactoside alpha-2,3-sialyltransferase 3)
- ST3GAL4 (ST3 beta-galactoside alpha-2,3-sialyltransferase 4)
- ST6GAL1 (ST6 beta-galactoside alpha-2,6-sialyltransferase 1)
- ST6GALNAC1 (ST6 N-acetylgalactosaminide alpha-2,6-sialyltransferase 1)
- STT3B (STT3 oligosaccharyltransferase complex catalytic subunit B)
- UST (uronyl 2-sulfotransferase)
- XYLT1 (xylosyltransferase 1)
- XYLT2 (xylosyltransferase 2)
